# membrane invagination

Organism: Homo sapiens
Source: Harmonizome dataset GO Biological Process Annotations 2023
Set type: biological process
Association: gene-biological process associations from curated gene annotations
Measurement: association by literature curation

The infolding of a membrane, resulting in formation of a vesicle. (Gene Ontology, GO_0010324)

Genes (7):
CHMP2A, CHMP4A, FCHO2, FNBP1L, HGS, SMURF1, SNX3

Link: http://amigo.geneontology.org/amigo/term/GO_0010324
